Cell type: Horizontal Cell, eye
Species: Homo sapiens
Database: Human Reference Atlas ASCT+B tables
Located in: inner nuclear layer
Organ: eye
References: https://doi.org/10.1016/j.preteyeres.2020.100844; https://doi.org/10.1016/j.exer.2016.01.002

Gene markers (4):
ONECUT1 CALB1 ONECUT2 LHX1

Protein markers (2):
calbindin 1, parvalbumin
